Phase 4 - resting membrane potential
Homo sapiens, miEAA, miRPathDB Reactome mature

microRNAs (2):
- hsa-miR-1910-5p
- hsa-miR-586
